Organism: Homo sapiens
Source: ChEA3, ENCODE ChIP-seq library
Content: genes bound by the factor in one ENCODE ChIP-seq experiment

Putative targets (1281):
HOXA4, DNAJB9, TBC1D17, COQ7, LMBR1, ASB7, EMC3, RRM1, KLF15, UTP11, SIRAL1, ATP6V1G1, DRC9, NEU1, RPS6KB2, ARFGEF2, RPL18, PLBD2, MIR378D2, CCDC191, PRELID1, CEP250, CENPM, NUFIP1, SC5D,
POLR3F, OSGEPL1, MAFG, SHPK, SNAP29, PACRGL, PIGG, G6PC3, FBXO33, PANK3, TRMT2A, LAMTOR1, NUCLEOLIN, RIDA, LINC-PINT, BMAL1, DOLK, ADPGK, RNASEH1, BUB3, AUP1, KDM6A, PWP1, MIF4GD, TOLLIP,
DPH3, ATF4, GATC, STK25, SAE1, CNOT1, MTCH2, NUDCD1, KAT5, DOHH, PDCD6IP, NAA30, UPF2, ZNF830, LPXN, ZNHIT6, SSNA1, ZNF653, CENPQ, CTNS, EIF3B, USP31, TMEM131, WDR74, DHDDS,
SPTLC1, TMEM192, CCDC86, CRLS1, USP42, SUB1, HEXA, LIN52, MRPS18C, MIR3651, RRAGC, RAB7A, EEF2, PIP4P1, SMYD4, NDC80, HPS5, DZANK1, AP4M1, HSDL1, KPNA3, FNIP1, ABCE1, ATXN3, OSBPL8,
SPG21, SNORD74, FBXL5, ACAD9, CSTB, UBTD1, LMLN, MIR611, CUTA, ZNF79, LEO1, MED20, GNPDA1, AP2B1, BAG5, UBAC1, FBXO31, DYM, RPLP2, SNRPC, TUBGCP6, HOXB7, CDK7, CHMP1B, PHF5A,
MORF4L1, RFC1, PUS1, WWP2, NEMP1, SOCS5, BET1L, IRAG1-AS1, MRFAP1, YAF2, NPM1, RPS13, HNRNPM, NUDT9, EIF1B, MUL1, HAUS2, IFRD2, EXOSC9, EIF2S3, BRMS1, CEP162, LIAS, ZNF318, ZZZ3,
KLHL28, RNF139, MIR142, SCFD2, TBC1D23, KLC4, GPKOW, GNA13, VAPA, PGPEP1, STK16, EGLN2, RPL9, GTPBP10, CCT4, LONP1, HOXC13, HINFP, MAP2K1, DOK3, DPH5, ZMYND12, ZNF322, ZNF76, CAPN7,
TEN1-CDK3, ARAP1, MRPL49, CENPW, NFXL1, PHKB, MORC2-AS1, COX4I1, STT3B, ELAVL3, ZNF614, COMMD9, TXLNG, CDK11B, ATRIP, ZNRD2, COMMD3, CIDECP1, LPIN2, DNAJA3, RCBTB1, AHCYL2, DCAF1, MIR3928, MIR148A,
ADAM10, B3GALT6, MCRS1, EIF2S2, VPS11, NBR2, SART3, SGMS1, ZNF862, VMA12, MIPEP, PIAS4, SRSF2, SMAD7, APEX1, RAET1K, TPR, PIGP, ADAR, MAP4K1, TMEM39A, DENND2D, C1D, TTI2, MCRIP1,
CENPBD1P, PRKAR2B, APRT, PRMT3, P4HB, RPP25, FAF1, OGDHL, OAZ3, TGFBRAP1, CWF19L2, UBQLN1, ENO1-AS1, NSUN5, TRAPPC5, MED28, UBE2D3, ZNF133, YEATS4, PPP1R12C, WDR17, AKAP10, NCAPH2, MMS19, MRPL9,
SLC38A7, RNMT, VPS37B, NUDT14, ABCF2, PRPF3, MECR, MRRF, REV1, HOXA7, GLA, VPS4B, RPUSD4, PCOTH, QKI, ZFP64, CYB5D2, MORC2, RBM15B, KCTD5, NUBPL, OXNAD1, UBE4A, PPP2R3B, TTI1,
PARP6, MOB2, RPL8, ATP6V0B, NSMCE2, CDADC1, DUS4L, MZF1, SPPL3, RNASEH1-DT, RAB24, ZNF503-AS2, HNRNPDL, GTF2E1, WASHC2EP, SCO2, CIZ1, DNAJC30, ZBTB24, BCL2L2-PABPN1, XKR9, PPCS, GPAM, QTRT1, SLC25A51,
NAT10, DDX49, RAD9A, FAM89B, THRAP3, GATB, MIR10A, PHKG2, PHF7, GAPVD1, SSR1, GMFB, TLE3, METTL4, RRP1, TEN1, PSMB1, ZFAND2A, LAMTOR5, RLF, VAC14, TFPT, CATSPERD, HOXB4, ATG4B,
AFG3L1P, CD63, TBC1D5, PEF1, MARCHF8, RBM19, IPO11, MILIP, CORO7-PAM16, DYRK1B, DDX51, FBXO15, FBXW9, CDCA8, CBX6, MRPL36, ESS2, VPS16, OSTM1, RPN1, RAD18, SNX2, MAPK3, GNPTG, CIAO3,
MITD1, MRPL15, OTUD3, LMF2, RPL13AP5, LARP7, RPRD1B, BET1, SLC20A1, NAPA, ARID4A, TTLL11, SLC25A38, PHF20, TIGD6, RNH1, THOC6, PINX1, RPIA, CMTR2, ATG3, SNORA52, PCED1A, ESRP2, SEC11C,
TTC3, SLC35D4, FEN1, UTP20, PANK4, PLA2G6, ANAPC5, TRAPPC10, FAHD2A, TASP1, TMTC3, TCEAL1, ZNF815P, SEPTIN2, PDE12, TUBE1, LANCL2, CHERP, KAT7, ZFP36L1, GPRASP3, OTUD1, PSMA3-AS1, COMMD8, SPTY2D1,
COX18, ZBTB37, PTPDC1, THAP5, RRAS, TMEM232, CCDC47, PYCR2, HNRNPD, ANKRD17, BABAM1, ZNF26, ZEB1-AS1, PSMB2, CLCN6, ZNF721, ANGEL1, CNPPD1, MRFAP1L1, SLC33A1, NACC1, PDCD6, NSUN2, GLB1L, DNTTIP1,
RBM18, MLST8, TAF11, MYO9A, TNKS2, TRMT61A, SLC35A5, NRDC, NPHP1, GTF2B, TBC1D20, UQCRFS1, FKTN, MKLN1, ATP5F1D, WBP2, THUMPD1, DDX42, DDX28, TMEM42, MAP1LC3B, AK8, AGTRAP, REPIN1, POP1,
ANKRA2, MIR3912, ILF3, LAMP1, DLAT, ABHD17B, DNAJB11, PRDX6, TAF9, DYNLT2, CCDC9, DNAAF19, MGA, RPL13A, CTSD, HNRNPH2, SLC39A11, SPRYD4, CAMTA1, GALNS, TSFM, STRADB, TRAK2, PDK2, TRMT1,
ABCA3, CLUH, SCAF1, ZFPL1, FASTKD4, MIB2, ZNF507, TTC1, RAB3GAP2, TPD52L2, SNAPC5, DHX35, CAHM, MIEN1, KMT2B, PSME3, HSPE1, HSF2BP, SUMF1, OSGEP, MAGOH, SNORA21, GLYR1, KIAA2013, FANCD2,
MAD2L1, DUSP1, ARHGDIA, FDXR, VPS50, DFFA, TRAPPC8, SRPRA, PI4K2B, ATPAF2, COPZ1, ATG5, FBXL19, ZNF436, U2SURP, BLOC1S5-TXNDC5, MIMS1, RSPH6A, ZNF444, CDCA5, VPS13C, HMGXB3, PEX7, NPTN, MTCH1,
LUC7L2, LINC01530, ARMC6, FUBP3, PPIL4, EPC1, RNF146, SLC35E1, PGP, FLCN, ACO2, AMDHD2, THAP4, HDLBP, ZFYVE28, ZNF140, BMP2K, SLC25A32, KLHL12, SLC25A16, ARMCX3, JMY, THAP6, DDX31, FBXO45,
TBK1, CCNA2, HBP1, MAPKAPK5, ASPSCR1, TRMT5, BUD23, CHMP4B, HMGN2, SLC16A1, VPS37A, WDR75, IARS1, ZBTB40, UBE2B, TRIAP1, UTP25, VGF, CEP290, BAP1, GTF3C4, RCHY1, HECTD3, PER1, BRI3,
CENPP, ADI1, ANKS1A, ATF1, EFTUD2, FOXRED1, SLC9B1, KLHDC9, RFT1, SLC60A2, NUP214, PGBD4, MED9, GIT2, ESD, POLR1B, SNORD105, ATIC, NEURL2, PRPSAP2, SCAMP4, ATP6V0D1, ZNF778, PPWD1, DPP7,
CDK8, COPE, CCDC38, FER, BTBD7, FKBP15, ECD, SNORA84, PICALM, EIF4E, BRCA2, PLD6, DHRS1, SF3B5, RAB21, ATMIN, AP4E1, PIGK, DGCR6L, KIFBP, MEGF9, FOXRED2, MED13, ANAPC10, CIPC,
TIGD5, OR2A14, CA11, CLN3, ZNF180, ZC3H11A, ALDH6A1, ZNF219, APTX, TMEM115, SUGP2, SNORD76, KIAA1143, PEPD, SNRNP48, DHX40, KPTN, MFSD1, SLC25A33, SNORD104, GUSBP11, NEURL4, SUPV3L1, VPS33A, MRPL24,
NDUFB6, SNX8, VPS8, SGTA, GGCX, TGDS, ZC3H18, RNPS1, CCDC59, ACOX3, SYNGAP1, MPND, SSU72, MRPL30, TMEM208, ZFYVE26, ADCK1, USP9X, MFHAS1, TIMM21, BAX, COMMD4, NT5DC2, PPP4R3A, RMDN3,
KBTBD6, TRUB1, TBP, VPS26C, RHEBL1, TDG, CTU2, CYTH3, WDR4, RECQL4, EEF1D, E4F1, RAD23A, PRPF31, NAGPA, ULK3, MDN1, DNTTIP2, RNASEK, SRRD, ZNF331, CNOT7, CEP57L1, GLOD4, TOGARAM1,
CEP192, SPAG9, GATD1, EIF4B, DUS3L, NDOR1, TRMT44, DCAF8, ERLIN2, RRAGB, ERP29, KMT2A, BIRC5, COA8, MTDH, NOL8, CLPTM1L, ZNF554, CCDC124, NOLC1, NUP42, LMTK2, ICE1, HPS4, AFF4,
PRORP, TMC8, THNSL1, CLCN7, WFDC3, NDUFV1, LACTB2, RCAN1, DEPDC1, MRPL4, HSD17B14, EMC2, PRKAR1B, LMNB1, ANKRD26, SDF4, PEX10, CC2D1B, CIAO2A, BOLA1, SIK3, GTF2H1, DAZAP2, TXNL1, KDM4C,
TUG1, PSMB6, ZNF84, TMEM237, DXO, NFX1, DNM1, SLC35A4, N4BP1, ZMAT2, NOTUM, PRPF39, ATAD3B, FOXD3, MRPS17, ZFP91-CNTF, CTNNBL1, FBXL18, POP4, YTHDF1, PPAN, KHK, METAP1D, ENTPD6, HAGH,
DNAJC19, STX6, EXOC8, SRM, CDCA4, RGL1, SUMO3, TUFM, YBX1, RAD17, ABCA17P, ESF1, ANLN, NUP188, ARMCX6, MPV17, ST13, ANXA6, STMN1, WASHC5, RNF111, RPS28, ATP6V1H, RETREG2, ZEB1,
HSPD1, MIR1236, NOP10, MIS18A, SLC35E3, CDV3, TMEM126B, BLOC1S5, TBCEL, HMGCL, UBA52, AP5Z1, WASHC2A, DVL2, AP3M2, IRF9, NRAS, ATP6V0C, DHX33, RPS8, WDR7, MTERF3, THAP11, MCM7, PHF20L1,
COG5, LINS1, ORAI2, NUP155, MIR632, RNF185, LRRC37A3, COMMD3-BMI1, WDR43, ATP5MC1, SENP5, AATF, PLCG2, SCAMP3, SNRPE, BSG, NDUFA10, NPRL3, FBXW7, SACK1G, NOL6, IGF2R, PURB, UTP18, MVP,
CTSA, CTC1, ISCU, HCFC2, ADAT3, MAX, EIF1B-AS1, INSIG1, THAP8, SLC49A4, HMOX1, PRRC2C, CYP46A1, ATP6V1C1, UROD, PELP1, RCE1, ATG16L1, GET4, RRP1B, PABIR1, AP1S2, MIR636, TFIP11, UNC79,
PDSS2, TBCCD1, GAA, WDR53, VSIG10L, CLN6, DNAJC13, ARMC9, RIC8A, CORO7, TTLL4, ARHGAP12, TUBA1C, UTP15, NOL10, BNIP3L, UVSSA, MIR564, PPAN-P2RY11, ELP3, GPALPP1, CCNYL1, ATXN1L, THOP1, ZNF207,
DRC8, MAPRE1, TPP1, KIDINS220, TOP3A, TBC1D13, RAB29, GHITM, VPS41, APBB3, ZC3H3, TSC2, TEX10, FAM149B1, TOM1, MIR4453, TRMT61B, GNS, SMCR8, SCLY, RABEP1, DNAJB12, DCK, NOC4L, CTIF,
ATP6V0E1, USP14, GALC, ENO1, PPP5C, NAGLU, SLC31A2, ZC3H15, BROX, DDIT3, SNORD77, YPEL5, FBXL9P, ABCB6, PRKRIP1, IQCC, PFAS, FDXACB1, DLG1, LZTFL1, TMEM147, DENND6A, SLC35F5, SGO1, LRRC34,
NARS1, CDK4, MRPL2, SLC38A6, RUSC1-AS1, WBP2NL, IFT74, ATG14, COL6A4P1, SNF8, DDI2, GAS5, TSN, STK17B, TMEM203, GUSB, NAF1, SNORA50C, AKT1S1, PPIG, POLR2K, POLR1F, DRAM2, GGA2, BDP1,
CISD2, AMDHD1, SLC25A6, CIRBP-AS1, MFN2, EIF4G1, QSOX2, SNORD55, CFL1, SNRPA, DCTN4, POLE3, EXOC1, SECISBP2, ZNF263, BPTF, PLAA, RBBP6, CEPT1, SCAF11, ORAI1, SLC35B2, TRIM11, SLC16A13, KDM3B,
GAN, FBXW2, CWF19L1, ATP9B, USP48, SLC31A1, TIMM13, FBXL19-AS1, RBM17, RNLS, HACL2, PKN2, HOTAIRM1, LRRC14, MTHFR, SLC36A1, SKAP2, ARL2-SNX15, NTHL1, PAFAH2, RPUSD2, ACOX1, PLA2G12A, TOMM6, TNPO2,
PIP5K1A, HDAC4, UCKL1, SRD5A1, NARF, RNFT2, XRCC2, EIF5A2, LINC00652, ZNF268, FAHD1, TMEM116, HEMK2, TMED1, ARL2, RPL23, BLOC1S1, NCBP2, CAPN10, RAD50, XRN2, STX4, WDR6, DDX11L2, SPATA2L,
CFAP263, RMND1, ADNP2, NDUFA7, ZNF805, ZCRB1, ATG2B, UBAP2L, KAT6A, NPL, GTF2H3, PPFIBP2, TMEM150A, RAB8B, HELQ, NCKAP1, ZZEF1, SPHK2, MFSD11, HAUS5, TTC33, POLDIP2, MIR3917, MRPL55, UBAP2,
CAMLG, ZNF789, WDR62, U2AF2, CIRBP, SETMAR, ZFP91, AASDH, PTDSS1, UBN1, QTRT2, DUS2, NCOA5, LRRC40, IP6K1, HCFC1R1, XPNPEP3, WASHC4, KLHL22, FAU, WASHC2C, PHC3, MED27, GMPPA, CCNT2,
RANBP6, PPP1R27, CHMP4A, LATS2, ZNF503, EDC3, DEXI, CFAP251, TSEN2, ENY2, SNX16, ZNF367, NR1D2, GABARAP, GTF3A, RPA1, DNLZ, ORMDL3, EPRS1, PIGU, OGDH, SEPTIN7P2, KIF15, ALS2, DYRK1A,
DLG2, ZNF526, HSPE1-MOB4, KLHDC4, CCNT1, RAD52, ZNF2, TCEANC, FAM168B, NTMT1, NCOA6, ZBED6, NDUFS6, ALDH3A2, PLD3, PTPRS, KHDRBS1, MRPS2, ATP5ME, GOLGA1, UBXN1, ARMCX2, SLC37A3, TRAP1, MLX,
RCCD1, HOXA1, UVRAG, XAB2, CDK11A, THOC1, MATCAP2, CWC25, NUP153, TRPM7, SSR3, PTPN11, PPHLN1, RANBP1, GAPDH, MTHFSD, MAP3K7, ANKRD12, MIR4453HG, DCAF13, U2AF1, TRIP6, CCDC150, FDX2, TNFAIP3,
POLR3A, EIF3D, CCT6B, UBR4, SNORD46, CLEC16A, TIMM44, PDPR, SPNS1, PSTK, ARPC5, ZNF292, MIR1282, UBE2Q1, EIF3K, STK4, HPS1, ABT1, CLPB, TMED10, RNF166, HTRA2, PIP4K2C, ITFG1, MRM3,
ELOC, PI4KA, BCL2L2, ENKUR, AIDA, NUP93, TBL3, HSPBAP1, CTDP1, EED, FOXM1, NAA40, MMUT, MIR153-1, ANAPC2, TRAPPC2L, RABL3, ATG7, USP16, MTM1, LNPK, TOMM7, SRSF11, IDH3B, EMC4,
SIRT1, DNAAF5, DNAAF1, MIR4727, RBM42, ZNF143, MAGOHB, PTBP1, POLA1, DDX54, PDP1, MEX3D, MCOLN1, RALBP1, PPP2R3C, RPL19, EMC8, RELB, RNF141, SESN1, CMPK1, ALG1, DCUN1D4, ITFG2, GALT,
SNORD75, LRRC57, SLC25A46, GRN, SNIP1, DOLPP1, BRCA1, DNAJC8, CSNK1G2, TFEB, BOD1, TMEM185B, PAK1IP1, MED6, COA7, DDX19A, CMTR1, SYNRG, EIF2B1, CD164, CENPK, COPS8, ENOPH1, MBTD1, BYSL,
VPS26A, HSD11B1L, PTPN23, ACBD6, ZNF426, CCDC144BP

Experiment (factor, cell type, genome): ATF3 GM12878 HG19
